Organism: Rattus norvegicus
Source: Alliance of Genome Resources disease annotations
Evidence codes: IEA electronic annotation

Associated genes (3):
- Hras (HRas proto-oncogene, GTPase): implicated via orthology, IEA based on HRAS (Hsa)
- Hrasl1 (HRas proto-oncogene, GTPase like 1): implicated via orthology, IEA based on HRAS (Hsa)
- Nras (NRAS proto-oncogene, GTPase): implicated via orthology, IEA based on NRAS (Hsa)

Disease: large congenital melanocytic nevus
A skin disease characterized by the presence at birth of a pigmented skin lesion composed of melanocytes of more than 20 cm in projected adult diameter that has material basis in somatic mutation in the NRAS gene on chromosome 11p15.5.
Identifier: DOID:0111359
Synonyms: CMNS; congenital melanocytic nevus syndrome, somatic; congenital pigmented nevus; Giant congenital melanocytic nevus; GIANT CONGENITAL PIGMENTED NEVUS; giant pigmented hairy nevus
Parent terms: is a physical disorder; is a Skin Neoplasms; is a Pigmented Nevus
